Organism: Caenorhabditis elegans
Source: WormEnrichr library Coexpression Predicted GO Biological Process 2018
Set type: genes predicted for the term from their co-expression with genes already linked to it

Genes (200):
lite-1, unc-10, inpp-1, asd-2, tbc-16, egl-30, unc-77, snf-11, twk-48, feh-1, kin-2, sem-4, dyc-1, ace-3, amt-3, unc-79, svh-2, mec-18, hif-1, hlh-30, ccb-1, pde-1, glr-1, kin-29, sng-1,
acy-1, qui-1, dat-1, flp-9, dop-5, unc-96, rab-3, scd-2, cab-1, soc-2, tag-180, twk-18, aex-3, mec-7, exc-7, jnk-1, gcy-8, lron-14, twk-13, rbf-1, cal-5, set-30, gar-3, let-756, snt-1,
ser-2, unc-25, trk-1, ncx-4, mapk-15, glr-5, rga-6, unc-36, tax-6, acc-4, rfip-1, unc-18, klu-1, unc-115, zfp-1, slo-2, dlk-1, unc-6, egl-15, F10E7.9, ptp-3, nhx-5, mec-1, snt-4, unc-104,
pdfr-1, nlg-1, cdk-14, Y67D8C.9, gsa-1, tom-1, glc-4, ins-1, unc-80, sad-1, rgs-1, frm-3, mdl-1, F43B10.1, cha-1, iff-2, unc-17, jph-1, pkc-1, pde-4, egl-2, unc-58, nac-3, Y42A5A.1, unc-103,
saeg-1, twk-43, mvk-1, mec-3, aat-5, gbb-2, tag-343, flp-8, unc-7, svh-5, rei-2, unc-83, mec-2, nhr-31, clip-1, atgp-1, eat-16, uig-1, gar-2, unc-14, dsh-1, pat-12, cle-1, ckr-2, pros-1,
lgc-38, cca-1, sbt-1, unc-2, tyra-3, unc-9, kin-36, cmk-1, ric-3, cka-2, F21D12.3, fkh-9, pac-1, rcan-1, acy-2, rrc-1, sol-1, acy-3, ptb-1, unc-73, dep-1, tnt-4, acr-12, ceh-18, syd-1,
gar-1, unc-13, unc-86, cal-4, npr-18, lgc-39, ipp-5, unc-43, lev-1, fos-1, unc-49, egl-19, dyf-6, snet-1, gcy-18, lgc-4, unc-47, tpa-1, abts-3, twk-17, mca-2, plc-1, tmc-1, unc-41, cdka-1,
dop-2, avr-14, dhcr-7, kin-1, kin-20, tni-4, pkc-2, glc-3, lgc-55, dop-3, madd-4, tnc-2, apl-1, bug-1, vab-3, flp-16, egl-44, cpna-5, mec-9, flp-18, ras-1, mec-17, rpl-11.2, che-12, slo-1

Gene list: regulation of intracellular signal transduction (GO:1902531)
